# AC009410.1

Organism: Homo sapiens
Source: miEAA, NPInter mature

microRNAs (4):
hsa-miR-494-3p, hsa-miR-485-3p, hsa-miR-491-3p, hsa-miR-539-3p
